Gene list: Znf GATA
Species: Homo sapiens
Database: Enrichr library Pfam InterPro Domains
Set type: genes whose proteins contain a domain or belong to a family
Resource: ftp://ftp.ebi.ac.uk/pub/databases/interpro/

Genes (13):
- GATA3 (GATA binding protein 3)
- MTA3 (metastasis associated 1 family member 3)
- MTA2 (metastasis associated 1 family member 2)
- IPR000679
- GLP-1
- GATAD2B (GATA zinc finger domain containing 2B)
- TRPS1 (transcriptional repressor GATA binding 1)
- GATA5 (GATA binding protein 5)
- GATA1 (GATA binding protein 1)
- MTA1 (metastasis associated 1)
- GATAD1 (GATA zinc finger domain containing 1)
- RERE (arginine-glutamic acid dipeptide repeats)
- GATAD2A (GATA zinc finger domain containing 2A)
